Organism: Caenorhabditis elegans
Source: WormBase anatomy annotations

Genes expressed here (5):
- hcp-3 (Histone H3-like centromeric protein hcp-3): uncertain, WBPaper00005281
- R144.3 (C2H2-type domain-containing protein): WBPaper00040986
- pal-1 (Homeobox protein pal-1): WBPaper00004499
- rad-54.L2 (Helicase ARIP4;Helicase ATP-binding domain-containing protein): WBPaper00040986
- rbm-26 (C3H1-type domain-containing protein;RRM domain-containing protein): WBPaper00040986

Genes expressed here: enriched, WBPaper00061340 (300):
aagr-4, aass-1, acbp-3, acn-1, aco-1, acox-1.1, acs-5, acsd-1, ahcy-1, aldo-2, alh-10, alh-9, amdh-1, argn-1, B0205.4, B0365.9, B0393.5, B0410.3, best-3, bus-18, C05C8.7, C06C3.4, C06E7.88, C15A11.7, C17C3.1,
C24B5.4, C26B9.3, C26F1.1, C27D8.2, C27D8.3, C29E4.15, C31C9.7, C31H2.4, C35E7.10, C39D10.8, C44C1.1, C44E12.1, C47E12.13, C48E7.1, C49F5.13, C51E3.6, cal-5, cat-4, cbl-1, ceeh-1, cest-24, chpf-2, cht-1, chw-1, cima-1,
cki-2, clec-1, clec-196, col-121, col-176, col-43, col-76, cpg-20, cpg-24, cpg-8, cpin-1, cutl-2, cyn-6, cyp-13A10, cyp-13B1, cyp-13B2, cyp-29A4, cyp-34A1, cysl-2, D1005.2, D1014.2, D2023.1, dbd-2, dcar-1, dct-6,
ddx-19, dhp-1, dhs-21, dhs-27, dhs-28, dhs-4, dhs-8, dmsr-13, dpy-10, dpy-11, dpy-14, dpy-17, dpy-2, dpy-3, dpy-7, dsl-3, dsl-6, E04F6.6, elt-3, F11A5.9, F11E6.4, F11E6.9, F15B9.8, F16B4.4, F31C3.6,
F32H2.6, F32H5.3, F37A4.4, F37C4.4, F41C3.2, F41E6.5, F41E7.2, F45D3.3, F45D3.4, F45E1.4, F45E10.2, F46F11.7, F46G11.6, F48F7.3, F53B3.5, F55C9.3, F55C9.5, F57B9.1, F58H10.1, F59C6.16, F59D6.1, fah-1, far-3, far-5, fasn-1,
fbn-1, fbxa-42, fbxa-46, fkb-3, frpr-7, gly-6, gmap-1, gpdh-1, gpdh-2, grsp-3, gst-19, gst-20, gst-42, gtnt-2, gtnt-51, H40L08.2, H41C03.1, haao-1, hch-1, hecw-1, hgo-1, hpd-1, hxk-1, idh-1, ifa-3,
igdb-3, ins-34, K01A2.5, K02E10.4, K09G1.1, K10D3.6, kynu-1, lact-5, lam-3, let-4, let-653, lfe-2, lips-10, lrp-1, mab-21, maoc-1, mca-1, mfsc-1, mlt-11, mlt-2, mlt-3, mlt-8, mtre-1, nab-1, nac-1,
nac-2, nekl-2, nhr-14, nhr-147, nhr-178, nhr-208, nhr-43, nhr-57, nhr-62, nhr-97, nhx-1, nhx-3, nit-1, nlp-29, nlp-31, nlp-33, nnt-1, noah-1, noah-2, nsph-1.2, odc-1, pah-1, pcbd-1, pdi-2, pgph-2,
pgph-3, phdh-1, pmp-2, pmt-1, pmt-2, prx-5, ptr-1, ptr-23, ptr-25, pyk-2, qdpr-1, R01H10.4, R05D3.9, R08E5.1, R11F4.1, R148.5, ras-2, rhr-2, rhy-1, rips-1, rmd-2, rml-3, rml-4, rml-5, sams-1,
slc-25A29, sma-1, spe-27, sqrd-1, sqt-3, srb-19, sre-16, sri-40, srlf-1, srm-1, sru-20, swm-1, sym-1, T01D1.8, T04F3.1, T09A5.4, T14B4.5, T19B10.5, T19C4.1, T22B7.3, T24C12.3, T25B9.1, T27D12.6, T28C6.8, taap-1,
tag-10, tatn-1, tbx-8, tdo-2, ttc-36, ttr-18, ttr-2, ttr-20, ttr-3, txdc-12.1, txdc-12.2, txt-5, ugt-58, ugt-60, ugt-61, upp-1, vab-19, VC5.2, ven-1, W10C8.5, wrt-10, Y102A11A.5, Y105C5B.9, Y110A2AL.4, Y15E3A.4,
Y22D7AL.9, Y23H5B.8, Y37A1A.2, Y37E3.30, Y38H8A.1, Y41D4B.6, Y45F10B.59, Y47G6A.21, Y54E10A.17, Y54E5A.8, Y55B1BL.1, Y57G11C.31, Y58A7A.2, Y62E10A.19, Y71F9B.9, Y77E11A.23, Y9C9A.5, ZC449.2, ZK1307.1, ZK185.3, ZK380.5, ZK402.3, ZK550.6, ZK632.4, ZK669.2

Structure: Cpapap
embryonic cell
Identifier: WBbt:0006374
Parent terms: is a embryonic cell
